bicellular tight junction assembly
Homo sapiens, Gene Ontology annotations

The aggregation, arrangement and bonding together of a set of components to form a tight junction, an occluding cell-cell junction that is composed of a branching network of sealing strands that completely encircles the apical end of each cell in an epithelial sheet.

Identifier: GO:0070830
Synonyms: tight junction formation
Parent terms: is a tight junction assembly; part of apical junction assembly
Aspect: biological process
Evidence codes: IBA biological aspect of ancestor; IDA direct assay; IEA electronic annotation; IMP mutant phenotype; ISS sequence or structural similarity; NAS non-traceable author statement

Genes annotated directly (25):
- AFDN (afadin, adherens junction formation factor): involved in, IMP (occurs in epidermal cell) PMID:27815408
- APC (APC regulator of Wnt signaling pathway): involved in, NAS PMID:18502210
- CDH5 (cadherin 5): involved in, IMP (occurs in microvascular endothelial cell) PMID:25753039
- CLDN1 (claudin 1): involved in, IMP PMID:25849148; IMP (occurs in endothelial cell of umbilical vein) PMID:26607202; IBA
- CLDN3 (claudin 3): involved in, IMP PMID:20655293; IMP PMID:25849148; IBA
- CLDN6 (claudin 6): involved in, IBA
- CLDN9 (claudin 9): involved in, IBA
- DLG1 (discs large MAGUK scaffold protein 1): involved in, IDA PMID:17332497
- ECT2 (epithelial cell transforming 2): involved in, IMP PMID:15254234
- ESAM (endothelial cell adhesion molecule): involved in, IMP (occurs in endothelial cell of umbilical vein) PMID:26607202
- FRMPD2 (FERM and PDZ domain containing 2): involved in, IMP PMID:19706687; IBA
- GRHL2 (grainyhead like transcription factor 2): involved in, IMP PMID:25152456
- MARVELD2 (MARVEL domain containing 2): involved in, IMP PMID:20164257; IMP PMID:23073616; IBA
- MARVELD3 (MARVEL domain containing 3): involved in, IMP PMID:20164257
- MICALL2 (MICAL like 2): involved in, ISS; IEA
- MPP7 (MAGUK p55 scaffold protein 7): involved in, IDA PMID:17332497
- OCEL1 (occludin/ELL domain containing 1): involved in, IBA
- OCLN (occludin): involved in, IMP PMID:20164257; IMP (occurs in endothelial cell of umbilical vein) PMID:26607202; IEA; IBA
- PAK2 (p21 (RAC1) activated kinase 2): involved in, IMP (occurs in microvascular endothelial cell) PMID:25753039
- PECAM1 (platelet and endothelial cell adhesion molecule 1): involved in, IMP (occurs in endothelial cell of umbilical vein) PMID:26607202
- POF1B (POF1B actin binding protein): involved in, IMP PMID:21940798; IBA
- RAB13 (RAB13, member RAS oncogene family): involved in, IMP PMID:12058051; IMP PMID:15096524
- RAMP2 (receptor activity modifying protein 2): involved in, IDA PMID:18097473
- STRN (striatin): involved in, NAS PMID:18502210
- TBCD (tubulin folding cofactor D): involved in, ISS; IBA

Genes annotated directly: involved in, ISS (4):
- ARL2 (ARF like GTPase 2)
- PARD3 (par-3 family cell polarity regulator)
- PDCD6IP (programmed cell death 6 interacting protein)
- SLC39A9 (solute carrier family 39 member 9)
